phosphatidylserine catabolic process
Sus scrofa, Gene Ontology annotations

The chemical reactions and pathways resulting in the breakdown of phosphatidylserines, any of a class of glycerophospholipids in which the phosphatidyl group is esterified to the hydroxyl group of L-serine.

Identifier: GO:0006660
Synonyms: phosphatidylserine breakdown; phosphatidylserine catabolism; phosphatidylserine degradation
Parent terms: is a phosphatidylserine metabolic process; is a modified amino acid catabolic process; is a glycerophospholipid catabolic process
Aspect: biological process
Evidence codes: IBA biological aspect of ancestor; IEA electronic annotation

Genes annotated directly (4):
- ABHD12B (abhydrolase domain containing 12B): involved in, IBA
- ABHD16B (abhydrolase domain containing 16B): involved in, IBA
- ABHD12 (abhydrolase domain containing 12, lysophospholipase): involved in, IBA; IEA
- ABHD16A (abhydrolase domain containing 16A, phospholipase): involved in, IBA; IEA
